Organism: Homo sapiens
Source: Human Reference Atlas ASCT+B tables
Organ: bonemarrow pelvis

Gene markers (6):
- GZMB (granzyme B)
- CCL3 (C-C motif chemokine ligand 3)
- CD3D (CD3 delta subunit of T-cell receptor complex)
- HOPX (HOP homeobox)
- TRAC (T cell receptor alpha constant)
- CCL4 (C-C motif chemokine ligand 4)

Protein markers (5):
- CD4-
- CCR7-
- CD3+
- CD8-
- CD45RA+

Cell type: CD8 T cell effector memory, bonemarrow pelvis
Located in: Bone marrow
